Organism: Homo sapiens
Source: Enrichr library Rare Diseases AutoRIF ARCHS4 Predictions
Set type: genes associated with a disease
Resource: https://amp.pharm.mssm.edu/geneshot/

Genes (200):
USP13, RP11-766F14.2, MRPL4, GOT2, SMTNL1, SYPL2, SLN, NAA10, PTGES2, PLPP7, TRDN, TNNI2, MRPS34, COX8A, ASB11, SGCG, NRAP, DHRS7C, DNPH1, UQCRC1, CDT1, PTP4A3, TNNC1, TNNT1, GOT1,
CHCHD2, CMYA5, PYGM, KBTBD12, SMYD1, PPP1R3A, SRL, HRC, TNNC2, CLIC5, SRM, TRIM63, COX6A2, TRAP1, CLUH, MRPL12, MRPS16, CA3, TUFM, EIF3K, ALPK3, TMEM52, CSRP3, MYH7, MYL3,
ANKRD2, C19orf47, LDHD, TXLNB, NDUFS8, NME2, CASQ1, ASB15, MDH2, COMTD1, ECI1, SH3BGR, DCXR, HHATL, ADSS1, NDUFV1, SCN4A, RPL27, SLC25A11, ATP5PF, FABP3, MYOZ2, COX5B, CHCHD10, UNC45B,
CKM, ASB10, DUSP13B, PDLIM3, JPH2, SYNPO2L, KLHL31, SHISA4, C1QBP, TMEM38A, PHB1, LDB3, CAND2, ASB2, NT5C1A, AMPD1, NMRK2, KLHL38, PGM1, PFKM, ATP5MC1, MYBPC2, ART3, MYADML2, ANKRD23,
TBX1, LRRC2, LRRC39, FITM1, MRPL21, PGAM2, ATP2A1, LMOD2, MRPL37, RPL3L, GAMT, APOBEC2, JPH1, AURKAIP1, MYOZ3, RAD23A, PPDPFL, C10orf71, UQCRH, TNNT3, ACTN2, SLC25A10, UQCRQ, COQ8A, AGL,
ACO2, MYOT, MYOM1, PACSIN3, NKX2-5, MYL1, MYBPC1, FBP2, NDUFAB1, RPL7P3, MRPS12, MYOM2, ISOC2, MACROD1, SDHA, PROB1, DDX54, MYPN, CYC1, TMOD4, TOMM40, CLPP, KCNJ12, PERM1, MYOM3,
SLC25A4, MYH2, SGCA, LRRC20, GADD45GIP1, COX5A, MRPL41, MYOZ1, MYLK2, SMPX, ENO3, SMCO1, FHL3, CORO6, ACTA1, STYXL2, XIRP2, SDHB, SNTA1, HSPB7, HJV, LRRC14B, CYCS, MRPS15, KLHL41,
NDUFB9, TCAP, CACNA1S, FBXO40, MYF6, UQCRFS1, DCAF6, MRPS24, PEBP4, SMTNL2, UCP3, SEMA6C, GPD1L, NDUFB10, OBSCN, PDHA1, MB, PHKA1, CKMT2, ADPRHL1, TACC2, GYS1, NDUFS6, STRA13, TRIM54

Gene set: Mitochondrial complex V deficiency
